GO term: collagen binding involved in cell-matrix adhesion
Species: Bos taurus
Database: Gene Ontology annotations
Description: Any collagen binding that occurs as part of cell-matrix adhesion.
Identifier: GO:0098639
Parent terms: is a collagen binding; is a cell-matrix adhesion mediator activity
Aspect: molecular function
Evidence codes: IBA biological aspect of ancestor; IEA electronic annotation; IPI physical interaction

Genes annotated directly (4):
- ITGA1 (integrin subunit alpha 1): enables, IEA
- ITGA10 (integrin subunit alpha 10): enables, IEA
- ITGA11 (integrin subunit alpha 11): enables, IEA
- ITGB1 (integrin subunit beta 1): enables, IBA

Complexes and other annotated entities (1):
- Tenascin-X complex: enables, IPI PMID:17078949
